# cfa-miR-345

Organism: Canis lupus familiaris
Source: miRDB v6.0
Method: targets predicted by MirTarget, scored from 50 to 100; a score above 80 is most likely real

Predicted targets, score 80 to 90 (38):
ATP8B4, B4GALT6, C9H9orf78, CDIN1, CDK15, CHIC2, CPSF3, EGR2, ELOC, EPC2, FAM76B, GABRE, GJA1, GNAT2, GOSR1, HOXC4, HSF5, LNX2, LOC488622, NIPAL1, PDZD8, PGRMC2, PLD6, PTBP2, RAD21,
RDH11, SDHAF3, SLC38A2, SNX11, SRSF3, SYCP2, SYNPO2, TRMT44, VTCN1, ZBTB26, ZHX3, ZNF280D, ZNF827

Predicted targets, score 90 to 100 (12):
APELA AZIN1 B3GALT2 C31H21orf91 CADM1 EML4 NIPA1 NUDT12 PTCH1 RFX4 TEX14 YPEL2

Transcript models since retired from RefSeq, score 80 or more (83):
XM_003435479, XM_005618042, XM_005618044, XM_005618493, XM_005623718, XM_005624735, XM_005624737, XM_005624738, XM_005624740, XM_005624741, XM_005624742, XM_005625949, XM_005627842, XM_005630663, XM_005631015, XM_005631920, XM_005631982, XM_005633838, XM_005633839, XM_005635511, XM_005635512, XM_005636944, XM_005638773, XM_005638775, XM_005639321,
XM_005639558, XM_005640027, XM_005640081, XM_005640909, XM_005640910, XM_005640911, XM_005641191, XM_014106255, XM_014106479, XM_014106480, XM_014106920, XM_014107144, XM_014107145, XM_014107146, XM_014107148, XM_014107149, XM_014107151, XM_014109459, XM_014109574, XM_014109725, XM_014110398, XM_014110399, XM_014110400, XM_014110401, XM_014110653,
XM_014110654, XM_014110694, XM_014110695, XM_014110696, XM_014110697, XM_014110698, XM_014110699, XM_014110700, XM_014110701, XM_014110702, XM_014110910, XM_014110916, XM_014111246, XM_014112116, XM_014112120, XM_014113402, XM_014113404, XM_014113405, XM_014116622, XM_014118509, XM_014119275, XM_014119521, XM_014120446, XM_014120447, XM_014120448,
XM_014120449, XM_545282, XM_843875, XM_844427, XM_845243, XM_852262, XM_852470, XM_856735
